response to X-ray
Homo sapiens, Harmonizome dataset GO Biological Process Annotations 2025

Any process that results in a change in state or activity of a cell or an organism (in terms of movement, secretion, enzyme production, gene expression, etc.) as a result of X-ray radiation. An X-ray is a form of electromagnetic radiation with a wavelength in the range of 10 nanometers to 100 picometers (corresponding to frequencies in the range 30 PHz to 3 EHz). (Gene Ontology, GO_0010165)

Link: http://amigo.geneontology.org/amigo/term/GO:0010165
Set type: biological process
Association: gene-biological process associations from curated gene annotations
Measurement: association by literature curation

Genes (11):
- ATM (ATM serine/threonine kinase)
- BLM (BLM RecQ like helicase)
- BRCC3 (BRCA1/BRCA2-containing complex subunit 3)
- IKBIP (IKBKB interacting protein)
- LIG4 (DNA ligase 4)
- MSH2 (mutS homolog 2)
- NIPBL (NIPBL cohesin loading factor)
- NUCKS1 (nuclear casein kinase and cyclin dependent kinase substrate 1)
- PRAP1 (proline rich acidic protein 1)
- XRCC4 (X-ray repair cross complementing 4)
- XRRA1 (X-ray radiation resistance associated 1)
